catecholaminergic polymorphic ventricular tachycardia
Homo sapiens, Rat Genome Database disease ontology annotations

A heart conduction disease characterized by adrenergically induced ventricular tachycardia manifesting as syncope and sudden death during exercise, stress or catecholamine infusion without the presence of structural cardiac abnormalities.

Identifier: DOID:0060674
Synonyms: bidirectional tachycardia induced by catecholamines; catecholamine-induced polymorphic ventricular tachycardia
Parent terms: is a monogenic disease; is a heart conduction disease; is a Ventricular Tachycardia
Child terms with annotated genes: catecholaminergic polymorphic ventricular tachycardia 1 (13); catecholaminergic polymorphic ventricular tachycardia 2 (2); catecholaminergic polymorphic ventricular tachycardia 3 (1); catecholaminergic polymorphic ventricular tachycardia 4 (1); catecholaminergic polymorphic ventricular tachycardia 5 (1); long QT syndrome 16 (1)
Evidence codes: IAGP association of genotype and phenotype; ISS sequence or structural similarity

Genes annotated directly (11):
- AKAP9 (A-kinase anchoring protein 9): IAGP from ClinVar PMID:23861362
- CALM1 (calmodulin 1): IAGP from ClinVar PMID:23040497
- CASQ2 (calsequestrin 2): IAGP from ClinVar PMID:12034872; IAGP from ClinVar PMID:12386154; IAGP from ClinVar PMID:14571276; 5 more
- FKBP1B (FKBP prolyl isomerase 1B): ISS from MouseDO
- LMNA (lamin A/C): IAGP from ClinVar PMID:12376891
- LOC126806067: IAGP from ClinVar PMID:25741868
- LOC126806068: IAGP from ClinVar PMID:25741868
- RYR2 (ryanodine receptor 2): IAGP from ClinVar; IAGP from ClinVar PMID:11157710; IAGP from ClinVar PMID:11159936; 31 more
- SCN5A (sodium voltage-gated channel alpha subunit 5): IAGP from ClinVar PMID:23631430
- TRDN (triadin): IAGP from ClinVar; IAGP from ClinVar PMID:16199547; IAGP from ClinVar PMID:19763152; 5 more
- VANGL1 (VANGL planar cell polarity protein 1): IAGP from ClinVar PMID:25741868

Genes annotated directly: IAGP from ClinVar (4):
GABRA1, TECRL, MYBPC3, KLHL8

Further genes annotated to more specific terms (6):
DSP ANK2 CALM3 FPGT-TNNI3K TRPM4 TRDN-AS1
